Organism: Homo sapiens
Source: Enrichr library Rare Diseases AutoRIF Gene Lists
Set type: genes associated with a disease
Resource: https://amp.pharm.mssm.edu/geneshot/

Genes (198):
ABO, ACE, ADM, ADRB2, AFP, AGA, AGT, AGTR1, AKT3, ALAS2, ALOX5, AMH, ANG, ANGPTL4, APC, APOA4, APOB, APOC3, APOE, AQP1, AQP4, AQP5, ASL, ATM, ATR,
AVIL, AVP, BAD, BAG2, BDKRB2, BDNF, BECN1, BID, BNIP3L, C2, C3, CA2, CAPNS1, CARS1, CBLIF, CCK, CCL8, CCNB2, CCS, CD4, CD46, CDKN1B, CFP, CFTR, CGA,
CHAD, CNP, CORIN, CRH, CRHR1, CRP, CST3, CYP11B2, CYP2E1, CYP3A4, CYP3A5, DAO, DBP, DENND2B, DKK4, EGFR, EGLN1, EGR1, EPAS1, EPO, ERG, ESD, F2, FAS, FDFT1,
FER, FEV, FLT1, FOS, FOXO4, FRY, FST, GAL, GDF15, GGT1, GHRH, GLA, GML, GNB3, GPI, GSTM1, GSTT1, HAMP, HEBP1, HEMGN, HIF1A, HIF1AN, HMGCS1, HMOX1, HP,
HPR, HSPA2, IAPP, ICAM1, IDE, IGF1, IGF2, IGFBP1, IGFBP2, IGFBP3, IHH, IL10, IL17A, IL17C, IL18, IL1RN, IL6, INSIG1, KY, LCN2, LOX, MAL, MALL, MARCO, MARS1,
MAZ, MDK, MIP, MMP9, MSC, MSN, NFE2L2, NNT, NOS1, NOS3, NPS, NPY, NR3C1, NT5E, NUCLEOLIN, OAT, OCLN, ODC1, OGG1, OSCAR, PAH, PDE5A, PGF, POLE, POMC,
PRKN, PTGES, PTGS1, PTH, PVR, RACK1, RAN, REL, REN, RET, RHO, RHOA, RPE, S100B, SAA1, SCD, SCT, SFR1, SGK1, SKI, SLC25A14, SLC25A27, SLC6A4, SOD2, SQLE,
SREBF1, SRI, STAR, STAT3, STIM1, SYK, TF, TLR4, TNF, TPR, TRH, TRIO, TRPC4, TST, TTPA, UBC, UCN, URAHP, VCP, VEGFA, VEGFC, VHL, VIP

Gene set: Acute mountain sickness
